GO0003724 rna helicase activity
Homo sapiens, miEAA, miRWalk GO mature

microRNAs (50):
- hsa-let-7a-5p
- hsa-let-7b-5p
- hsa-let-7c-5p
- hsa-let-7e-5p
- hsa-miR-1-3p
- hsa-miR-106b-5p
- hsa-miR-107
- hsa-miR-124-3p
- hsa-miR-1260a
- hsa-miR-130a-3p
- hsa-miR-130b-3p
- hsa-miR-145-5p
- hsa-miR-149-5p
- hsa-miR-155-5p
- hsa-miR-15b-5p
- hsa-miR-16-5p
- hsa-miR-18a-3p
- hsa-miR-18a-5p
- hsa-miR-192-5p
- hsa-miR-19b-3p
- hsa-miR-205-5p
- hsa-miR-20a-5p
- hsa-miR-215-5p
- hsa-miR-221-3p
- hsa-miR-23a-3p
- hsa-miR-24-3p
- hsa-miR-25-3p
- hsa-miR-26a-5p
- hsa-miR-26b-5p
- hsa-miR-27b-3p
- hsa-miR-30a-5p
- hsa-miR-331-3p
- hsa-miR-340-5p
- hsa-miR-342-5p
- hsa-miR-346
- hsa-miR-34a-5p
- hsa-miR-378a-3p
- hsa-miR-378c
- hsa-miR-423-5p
- hsa-miR-425-5p
- hsa-miR-484
- hsa-miR-505-3p
- hsa-miR-505-5p
- hsa-miR-744-5p
- hsa-miR-769-5p
- hsa-miR-877-3p
- hsa-miR-92a-3p
- hsa-miR-93-3p
- hsa-miR-93-5p
- hsa-miR-98-5p
